Organism: Danio rerio
Source: Alliance of Genome Resources disease annotations
Evidence codes: IEA electronic annotation

Associated genes (1):
- fads2 (fatty acid desaturase 2): implicated via orthology, IEA based on Fads2 (Rno)

Disease: discrete subaortic stenosis
A type of constriction that is caused by the presence of a fibrous ring (discrete type) below the AORTIC VALVE, anywhere between the aortic valve and the MITRAL VALVE. It is characterized by restricted outflow from the LEFT VENTRICLE into the AORTA.
Identifier: DOID:5804
Synonyms: discrete subaortic stenoses
Parent terms: is a subvalvular aortic stenosis
